# Regulatory B(Breg) cell, Peripheral blood

Organism: Mus musculus
Source: CellMarker 2.0
Tissue: Peripheral blood
Condition: normal

Marker genes (3):
- Cd9 (CD9 antigen): experiment (PMID 34371135)
- Fcer1g (Fc receptor, IgE, high affinity I, gamma polypeptide): reported as CD23; experiment (PMID 31367246)
- Spn (sialophorin): experiment (PMID 31367246)

Cell Ontology: CL:0000969
Papers: Human Mesenchymal Stem Cell-Treated Regulatory CD23 + CD43 + B Cells Alleviate Intestinal Inflammation. Theranostics 2019 (PMID 31367246) | B-cells are abnormal in psychosocial stress and regulate meningeal myeloid cell activation. Brain, behavior, and immunity 2021 (PMID 34371135)
